# histone H4K16 deacetylase activity, NAD-dependent

Organism: Rattus norvegicus
Source: Gene Ontology annotations
Aspect: molecular function
Evidence codes: IBA biological aspect of ancestor; ISO sequence orthology; ISS sequence or structural similarity

Catalysis of the reaction: histone H4 N6-acetyl-L-lysine (position 16) + NAD+ + H2O = histone H4 L-lysine (position 16) + 2''-O-acetyl-ADP-D-ribose + nicotinamide. This reaction transfers an acetyl group attached to a lysine residue in H4K16 to NAD, producing nicotinamide.

Genes annotated directly (2):
- Sirt1 (sirtuin 1): enables, IBA; ISO
- Sirt2 (sirtuin 2): enables, ISS; ISO

Identifier: GO:0046970
Synonyms: NAD-dependent histone deacetylase activity (H4-K16 specific); NAD-dependent histone H4-K16 deacetylase activity; NAD-dependent histone H4K16 deacetylase activity
Parent terms: is a histone deacetylase activity, NAD-dependent; is a histone H4K deacetylase activity
